Pathway: lysine biosynthetic pathway
Species: Homo sapiens
Database: Rat Genome Database Pathway Ontology annotations
Description: Those metabolic reactions involved in the biosynthesis of lysine - an essential amino acid. In plants and bacteria it is synthesized from aspartate.
Identifier: PW:0000074
Parent terms: is a amino acid metabolic pathway (KEGG)
Evidence codes: IEA electronic annotation

Genes annotated directly (3):
- ALDH7A1 (aldehyde dehydrogenase 7 family member A1): IEA from KEGG
- AASS (aminoadipate-semialdehyde synthase): IEA from KEGG
- AADAT (aminoadipate aminotransferase): IEA from KEGG
